# TFIIF-class transcription factor complex binding

Organism: Canis lupus familiaris
Source: Gene Ontology annotations
Aspect: molecular function
Evidence codes: IBA biological aspect of ancestor; IEA electronic annotation

Binding to a general RNA polymerase II transcription factor belonging to the TFIIF complex, one of the factors involved in formation of the preinitiation complex (PIC) by RNA polymerase II.

Genes annotated directly (1):
- GTF2F1 (general transcription factor IIF subunit 1): enables, IBA; IEA

Identifier: GO:0001096
Synonyms: TFIIF-class transcription factor binding
Parent terms: is a RNA polymerase II general transcription initiation factor binding
